Organism: Xenopus laevis
Source: Alliance of Genome Resources disease annotations
Evidence codes: IEA electronic annotation

Associated genes (6):
- cdkn1a.L (cyclin-dependent kinase inhibitor 1A L homeolog): marker via orthology, IEA based on CDKN1A (Hsa)
- cdkn1a.S (cyclin-dependent kinase inhibitor 1A S homeolog): marker via orthology, IEA based on CDKN1A (Hsa)
- hpgd.L (15-hydroxyprostaglandin dehydrogenase L homeolog): marker via orthology, IEA based on HPGD (Hsa)
- hpgd.S (15-hydroxyprostaglandin dehydrogenase S homeolog): marker via orthology, IEA based on HPGD (Hsa)
- ptgs2.L (prostaglandin-endoperoxide synthase 2 L homeolog): marker via orthology, IEA based on PTGS2 (Hsa)
- ptgs2.S (prostaglandin-endoperoxide synthase 2S homeolog): marker via orthology, IEA based on PTGS2 (Hsa)

Further genes annotated to more specific terms (2):
gpr101.S, gpr101.L

Disease: growth hormone secreting pituitary adenoma
A pituitary tumor that secretes GROWTH HORMONE. In humans, excess HUMAN GROWTH HORMONE leads to ACROMEGALY.
Identifier: DOID:6255
Synonyms: acromegaly due to pituitary adenoma; ACROMEGALY DUE TO PITUITARY ADENOMA 1; familial somatotrophinoma; FIS; GH Secreting Pituitary Adenoma; GH-Secreting Pituitary Adenomas
Parent terms: is a functioning pituitary adenoma
Child terms with annotated genes: growth hormone secreting pituitary adenoma 2 (2)
